Organism: Homo sapiens
Source: Enrichr library Rummagene signatures
Set type: gene sets mined from supplementary tables of open-access papers
Resource: https://rummagene.com/

Labelled down (16):
AKR1D1, ALDH8A1, APOF, CYP4A11, CYP4A22, DNASE1L3, F9, FBP1, GYS2, HAO2, KLKB1, PCK1, RDH16, SLC22A1, SLC38A4, SPP2

Gene list: PMC8462373-peerj-09-12197-s001.docx-2-Down-regulated Hub Genes N 17
Study: PMC8462373
